Organism: Homo sapiens
Source: miEAA, miRTarBase mature

microRNAs (9):
- hsa-miR-335-5p
- hsa-miR-4731-5p
- hsa-miR-5089-5p
- hsa-miR-5589-5p
- hsa-miR-619-5p
- hsa-miR-6506-5p
- hsa-miR-6511b-5p
- hsa-miR-6807-5p
- hsa-miR-6811-5p

microRNA set: SLC30A2
